Organism: Rattus norvegicus
Source: Gene Ontology annotations
Aspect: biological process
Evidence codes: IEP expression pattern

Genes annotated directly (1):
- Cat (catalase): involved in, IEP PMID:7195942

GO term: response to amitrole
Any process that results in a change in state or activity of a cell or an organism (in terms of movement, secretion, enzyme production, gene expression, etc.) as a result of an amitrole stimulus.
Identifier: GO:0072722
Synonyms: response to 3-amino-1,2,4-triazole
Parent terms: is a response to nitrogen compound
